TICAM1 (Homo sapiens): relations recorded in curated interaction databases

TICAM1 interacts with ABCF1 (BioGRID) [PMID 30770245]; BIRC2 (HPRD) [PMID 19898473]; BIRC3 (HPRD) [PMID 19898473]; CARM1 (IntAct/BioGRID) [PMID 26186194, 28514442, 33961781]; CASP8 (BioGRID) [PMID 21737330, 33052227]; CBLB (BioGRID) [PMID 20639876]; CDCA5 (IntAct/BioGRID) [PMID 26496610]; CEP170P1 (IntAct/BioGRID) [PMID 26496610]; CFLAR (BioGRID) [PMID 21737330]; DIS3L2 (BioGRID) [PMID 33961781]; FOSL1 (BioGRID) [PMID 28049150]; GPX1 (BioGRID) [PMID 33961781]; IKBKE (HPRD) [PMID 12692549]; IKBKG (HPRD) [PMID 19898473]; INPPL1 (BioGRID) [PMID 33961781]; IRF3 (BioGRID/HPRD) [PMID 14739303, 25636800]; IRF7 (HPRD) [PMID 14739303]; KCTD10 (BioGRID) [PMID 31511519]; KIF21B (IntAct/BioGRID) [PMID 26496610]; MAP3K7 (HPRD) [PMID 19898473]; MAVS (BioGRID/HPRD) [PMID 16153868]; MKNK2 (IntAct/BioGRID) [PMID 26496610]; MYD88 (HPRD) [PMID 19898473]; NPC2 (HPRD) [PMID 15611223]; PELI1 (BioGRID) [PMID 33052227].
TICAM1 interacts with PIAS4 (IntAct/BioGRID/HPRD) [PMID 15251447]; PIK3CA (HPRD) [PMID 15940673]; RIGI (BioGRID) [PMID 32513696]; RIPK1 (BioGRID/HPRD) [PMID 15064760, 19734906, 25736436, 33052227]; RIPK3 (BioGRID/HPRD) [PMID 15064760]; RNF144B (BioGRID) [PMID 31509299]; RNF216 (BioGRID) [PMID 16968706]; SARM1 (IntAct) [PMID 26592460]; SRSF4 (BioGRID) [PMID 21988832]; SYK (BioGRID) [PMID 23962979]; TANK (IntAct/BioGRID) [PMID 21903422]; TBK1 (BIND/IntAct/DIP/BioGRID/HPRD) [PMID 14530355, 15841462, 19416887, 19656901, 21903422, 25736436 and 3 more]; TGFBRAP1 (BioGRID) [PMID 33961781]; TICAM2 (BIND/IntAct/BioGRID/HPRD) [PMID 12721283, 14519765, 25736436, 31511519]; TIRAP (HPRD) [PMID 14517278]; TLR2 (HPRD) [PMID 12471095]; TLR3 (BioGRID/HPRD) [PMID 12539043, 14982987, 25736436, 27810922, 31511519]; TLR4 (BioGRID/HPRD) [PMID 14519765, 19656901, 19898473, 25736436, 31511519]; TNFAIP3 (BIND/IntAct/BioGRID/HPRD) [PMID 15474016]; TRAF1 (BioGRID/HPRD) [PMID 14982987, 16323247, 19795416]; TRAF2 (BioGRID) [PMID 14982987, 19795416, 20047764]; TRAF3 (BioGRID/HPRD) [PMID 14982987, 16306936, 24577058, 28747347, 31511519]; TRAF4 (BioGRID/HPRD) [PMID 16052631]; TRAF5 (BioGRID) [PMID 14982987]; TRAF6 (BIND/BioGRID/HPRD) [PMID 14530355, 14982987, 15474016, 19795416, 19898473, 20047764 and 2 more].
TICAM1 interacts with TRAM1 (HPRD) [PMID 12721283]; TRIM25 (BioGRID) [PMID 29117863]; TRIM38 (BioGRID) [PMID 23056470]; TRIM56 (IntAct/BioGRID) [PMID 22948160]; TRIM8 (BioGRID) [PMID 28747347]; UBE2N (HPRD) [PMID 19898473]; UBQLN1 (BioGRID) [PMID 21695056]; USP19 (BioGRID) [PMID 31511519]; VPS11 (BioGRID) [PMID 33961781]; XPO1 (BioGRID) [PMID 26673895].
TICAM1 is in a complex with TICAM2 (CORUM) [PMID 14519765]; TLR4 (CORUM) [PMID 14519765].